# positive regulation of cellular protein localization

Organism: Homo sapiens
Source: miEAA, miRPathDB GO Biological process mature

microRNAs (50):
- hsa-miR-106a-5p
- hsa-miR-1255a
- hsa-miR-1255b-5p
- hsa-miR-125a-5p
- hsa-miR-125b-5p
- hsa-miR-126-3p
- hsa-miR-128-3p
- hsa-miR-1301-3p
- hsa-miR-130a-3p
- hsa-miR-130b-3p
- hsa-miR-133a-3p
- hsa-miR-135a-5p
- hsa-miR-143-3p
- hsa-miR-146a-5p
- hsa-miR-155-3p
- hsa-miR-155-5p
- hsa-miR-15b-5p
- hsa-miR-16-5p
- hsa-miR-181a-5p
- hsa-miR-181b-5p
- hsa-miR-184
- hsa-miR-186-5p
- hsa-miR-193a-3p
- hsa-miR-193b-3p
- hsa-miR-196b-5p
- hsa-miR-199a-5p
- hsa-miR-200a-3p
- hsa-miR-200c-3p
- hsa-miR-203a-3p
- hsa-miR-205-5p
- hsa-miR-21-5p
- hsa-miR-22-3p
- hsa-miR-223-3p
- hsa-miR-27a-3p
- hsa-miR-29a-3p
- hsa-miR-29b-3p
- hsa-miR-31-5p
- hsa-miR-331-3p
- hsa-miR-34a-5p
- hsa-miR-376c-3p
- hsa-miR-451a
- hsa-miR-5003-5p
- hsa-miR-615-3p
- hsa-miR-618
- hsa-miR-625-3p
- hsa-miR-664a-3p
- hsa-miR-744-5p
- hsa-miR-877-3p
- hsa-miR-9-3p
- hsa-miR-93-5p
